# pronephric podocyte

Organism: Danio rerio
Source: ZFIN single-gene phenotypes, by affected structure or process
Aspect: zebrafish anatomy

Podocyte that is part of the pronephros.

Genes whose perturbation gives this phenotype (52):
- col4a3 (collagen, type IV, alpha 3): (podocyte foot increased size) WT + CRISPR1-col4a3 + CRISPR2-col4a3 + CRISPR3-col4a3 + CRISPR4-col4a3 ZDB-PUB-220622-39
- myo1cb (myosin Ic, paralog b): (morphology) WT + MO2-myo1cb ZDB-PUB-130708-12; (morphology) WT + MO1-myo1cb ZDB-PUB-130708-12
- npnta (nephronectin a): (podocyte foot flattened) WT + MO2-npnta ZDB-PUB-170510-23
- myo1ca (myosin Ic, paralog a): (morphology) WT + MO1-myo1ca ZDB-PUB-130708-12; (morphology) WT + MO2-myo1ca ZDB-PUB-130708-12
- crb2b (crumbs cell polarity complex component 2b): (cell projection disorganized) WT + MO1-crb2b ZDB-PUB-090429-8; (morphology) WT + MO1-crb2b ZDB-PUB-090429-8
- kif21a (kinesin family member 21A): (podocyte foot mislocalised) AB/TL + MO1-kif21a + MO4-tp53 ZDB-PUB-231107-6; (podocyte foot mislocalised) AB/TL + MO2-kif21a + MO4-tp53 ZDB-PUB-231107-6
- tyro3 (TYRO3 protein tyrosine kinase): (slit diaphragm morphology) WT + MO1-tyro3 ZDB-PUB-181116-2; (podocyte foot morphology) WT + MO1-tyro3 ZDB-PUB-181116-2
- osr1 (odd-skipped related transcription factor 1): (decreased distribution) osr1<zf3911/zf3911> ZDB-PUB-221115-26; (morphology) AB/TU + MO2-osr1 ZDB-PUB-080915-23; (absent) osr1<zf3911/zf3911> ZDB-PUB-221115-26; 5 more
- sulf1 (sulfatase 1): (morphology) WT + MO4-sulf1 ZDB-PUB-190821-4
- cacna1c (calcium voltage-gated channel subunit alpha1 C): (unfused from pronephric podocyte) cacna1c<m458> ZDB-PUB-020402-11
- schip1 (schwannomin interacting protein 1): (decreased amount) WT + MO1-schip1 ZDB-PUB-150326-1
- ccnc (cyclin C): (cell projection malformed) AB + MO1-ccnc ZDB-PUB-140524-3
- aldh1a2 (aldehyde dehydrogenase 1 family, member A2): (decreased amount) aldh1a2<i26/i26> ZDB-PUB-140801-14; (decreased amount) aldh1a2<nz15/nz15> ZDB-PUB-140801-14
- plce1 (phospholipase C, epsilon 1): (disorganized) TL + MO1-plce1 ZDB-PUB-061108-26; (structure) TL + MO1-plce1 ZDB-PUB-061108-26
- myh9a (myosin, heavy chain 9a, non-muscle): (attached to dorsal aorta) WT + MO1-myh9a ZDB-PUB-110823-5; (cell projection folded) WT + MO1-myh9a ZDB-PUB-110823-5; (cell projection inserted into pronephric capsular space) WT + MO1-myh9a ZDB-PUB-110823-5
- tbc1d8b (TBC1 domain family member 8B): (podocyte foot morphology) tbc1d8b<sa999/sa999> ZDB-PUB-190122-3; (podocyte foot decreased amount) tbc1d8b<sa999/sa999> ZDB-PUB-190122-3
- hps1 (HPS1 biogenesis of lysosomal organelles complex 3 subunit 1): (podocyte foot morphology) lri500Tg + MO1-hps1 ZDB-PUB-191130-2; (composition) lri500Tg + MO1-hps1 ZDB-PUB-191130-2; (has extra parts of type pronephric podocyte inclusion body) lri500Tg + MO1-hps1 ZDB-PUB-191130-2
- nphs1 (NPHS1 adhesion molecule, nephrin): (lacks all parts of type pronephric podocyte slit diaphragm) nphs1<mss103/mss103> (AB) ZDB-PUB-221004-9; (podocyte foot increased width) nphs1<mss103/mss103> (AB) ZDB-PUB-221004-9; (podocyte development decreased process quality) nphs1<mss103/mss103> (AB) ZDB-PUB-221004-9; 10 more
- lmx1bb (LIM homeobox transcription factor 1, beta b): (cell projection malformed) AB + MO1-lmx1bb ZDB-PUB-140524-3
- podxl (podocalyxin-like): (slit diaphragm malformed) AB + MO2-podxl ZDB-PUB-140101-5; (slit diaphragm malformed) AB + MO1-podxl ZDB-PUB-140101-5
- nup133 (nucleoporin 133): (podocyte foot irregularly shaped) WT + MO2-nup133 + MO3-nup133 ZDB-PUB-190322-5; (morphology) WT + MO1-nup133 ZDB-PUB-181115-9
- p4htmb (prolyl 4-hydroxylase, transmembrane b): (shape) WT + MO1-p4htmb ZDB-PUB-101027-9; (decreased amount) WT + MO1-p4htmb ZDB-PUB-101027-9; (decreased amount) WT + MO3-p4htmb ZDB-PUB-101027-9; 1 more
- pdx1 (pancreatic and duodenal homeobox 1): (podocyte foot dystrophic) li1Tg + MO1-pdx1 ZDB-PUB-161117-3; (podocyte foot malformed) li1Tg + MO1-pdx1 ZDB-PUB-161117-3; (podocyte development decreased process quality) li1Tg + MO1-pdx1 ZDB-PUB-161117-3
- tjp1a (tight junction protein 1a): (retracted) ki1Tg + MO1-tjp1a ZDB-PUB-190608-5
- hps3 (HPS3 biogenesis of lysosomal organelles complex 2 subunit 1): (composition) lri500Tg + MO2-hps3 ZDB-PUB-191130-2; (has extra parts of type pronephric podocyte inclusion body) lri500Tg + MO2-hps3 ZDB-PUB-191130-2; (podocyte foot morphology) lri500Tg + MO2-hps3 ZDB-PUB-191130-2
- foxc1a (forkhead box C1a): (decreased amount) TU + MO1-foxc1a ZDB-PUB-110901-20; (cell projection malformed) AB + MO2-foxc1a ZDB-PUB-140524-3
- col4a4 (collagen, type IV, alpha 4): (podocyte foot increased size) WT + CRISPR1-col4a4 + CRISPR2-col4a4 + CRISPR3-col4a4 + CRISPR4-col4a4 ZDB-PUB-220622-39
- vhl (von Hippel-Lindau tumor suppressor): (physical object quality) vhl<hu2081/+>; vhl<hu2117/+> ZDB-PUB-100330-19; (increased amount) vhl<hu2081/hu2081> ZDB-PUB-180119-1; (increased amount) vhl<hu2117/hu2117> ZDB-PUB-180119-1; 1 more
- wnt2ba (wingless-type MMTV integration site family, member 2Ba): (decreased distribution) WT + MO3-wnt2ba ZDB-PUB-221115-26; (decreased amount) WT + MO3-wnt2ba ZDB-PUB-221115-26
- tmem234 (transmembrane protein 234): (absent) ki1Tg + MO1-tmem234 ZDB-PUB-150918-11; (decreased amount) ki1Tg + MO2-tmem234 ZDB-PUB-150918-11; (podocyte foot decreased amount) ki1Tg + MO1-tmem234 ZDB-PUB-150918-11; 1 more
- emp2 (epithelial membrane protein 2): (apoptotic) emp2<mi1007/mi1007>; mi1009Tg; rw0144Tg (AB) ZDB-PUB-150813-9; (apoptotic) emp2<mi1008/mi1008>; mi1009Tg; rw0144Tg (AB) ZDB-PUB-150813-9
- wt1a (WT1 transcription factor a): (decreased amount) TU + MO3-wt1a ZDB-PUB-110901-20
- camk2g1 (calcium/calmodulin dependent protein kinase II gamma 1): (unfused from pronephric podocyte) WT + MO1-camk2g1 ZDB-PUB-110719-12
- prkci (protein kinase C, iota): (mislocalised laterally) TU + MO1-prkci ZDB-PUB-141203-60
- septin15 (septin 15): (lacks parts or has fewer parts of type pronephric podocyte slit diaphragm) WT + MO1-septin15 ZDB-PUB-140410-21; (cell projection malformed) WT + MO1-septin15 ZDB-PUB-140410-21; (apical part of cell malformed) WT + MO1-septin15 ZDB-PUB-140410-21
- hand2 (heart and neural crest derivatives expressed 2): (increased distribution) WT + MO2-hand2 ZDB-PUB-221115-26
- apol1 (apolipoprotein L1): (podocyte foot malformed) li4Tg + MO3-apol1 ZDB-PUB-160504-7; (decreased amount) li4Tg + MO1-apol1 ZDB-PUB-160504-7; (decreased amount) li4Tg + MO3-apol1 ZDB-PUB-160504-7
- hps4 (HPS4 biogenesis of lysosomal organelles complex 3 subunit 2): (podocyte foot morphology) lri500Tg + MO1-hps4 ZDB-PUB-191130-2; (has extra parts of type pronephric podocyte inclusion body) lri500Tg + MO1-hps4 ZDB-PUB-191130-2; (composition) lri500Tg + MO1-hps4 ZDB-PUB-191130-2
- ponzr1 (plac8 onzin related protein 1): (fused with pronephric podocyte) WT + MO1-ponzr1 ZDB-PUB-120127-1; (fused with pronephric podocyte) WT + MO2-ponzr1 ZDB-PUB-120127-1
- vegfaa (vascular endothelial growth factor Aa): (morphology) WT + MO10-vegfaa ZDB-PUB-180228-4
- brca2 (BRCA2 DNA repair associated): (absent) brca2<zf1074/zf1074> ZDB-PUB-170607-8; (decreased amount) WT + MO2-brca2 ZDB-PUB-170607-8; (decreased amount) brca2<zf1074/zf1074> ZDB-PUB-170607-8; 1 more
- hps5 (HPS5 biogenesis of lysosomal organelles complex 2 subunit 2): (composition) lri500Tg + MO2-hps5 ZDB-PUB-191130-2; (has extra parts of type pronephric podocyte inclusion body) lri500Tg + MO2-hps5 ZDB-PUB-191130-2; (podocyte foot morphology) lri500Tg + MO2-hps5 ZDB-PUB-191130-2
- dbl: (has fewer parts of type pronephric podocyte cell projection) dbl<m468> (AB) ZDB-PUB-990105-3
- tnnt2a (troponin T type 2a (cardiac)): (spatial pattern) WT + MO1-tnnt2a ZDB-PUB-121012-5
- epor (erythropoietin receptor): (podocyte foot immature) li1Tg + MO1-epor ZDB-PUB-171206-3; (podocyte development decreased process quality) li1Tg + MO1-epor ZDB-PUB-171206-3
- elmo1 (engulfment and cell motility 1 (ced-12 homolog, C. elegans)): (podocyte foot malformed) li1Tg + CRISPR1-elmo1 ZDB-PUB-161117-3; (podocyte foot immature) li1Tg + CRISPR1-elmo1 ZDB-PUB-161117-3; (podocyte development decreased process quality) li1Tg + CRISPR1-elmo1 ZDB-PUB-161117-3
- vcana (versican a): (increased width) AB + MO1-vcana ZDB-PUB-161215-21; (decreased length) AB + MO1-vcana ZDB-PUB-161215-21
- sulf2a (sulfatase 2a): (morphology) WT + MO2-sulf2a ZDB-PUB-190821-4
- usp40 (ubiquitin specific peptidase 40): (podocyte foot decreased thickness) WT + MO2-usp40 ZDB-PUB-170204-11
- glcci1a (glucocorticoid induced 1a): (cell projection absent) AB + MO1-glcci1a ZDB-PUB-111011-29
- pals1a (protein associated with LIN7 1, MAGUK p55 family member a): (spatial pattern) pals1a<m520/m520> ZDB-PUB-121012-5; (physical object quality) pals1a<m520/m520> ZDB-PUB-130125-3
- clvs2 (clavesin 2): (podocyte foot shortened) WT + MO1-clvs2 ZDB-PUB-211211-4; (podocyte foot decreased thickness) WT + MO1-clvs2 ZDB-PUB-211211-4

Identifier: ZFA:0001673
Parent terms: is a anatomical entity; is a podocyte; part of pronephric glomerulus
